Organism: Gallus gallus
Source: Gene Ontology annotations
Aspect: molecular function
Evidence codes: IBA biological aspect of ancestor

Genes annotated directly (1):
- CLIC6 (chloride intracellular channel 6): enables, IBA

GO term: D4 dopamine receptor binding
Binding to a D4 dopamine receptor.
Identifier: GO:0031751
Parent terms: is a dopamine receptor binding
